Organism: Canis lupus familiaris
Source: Gene Ontology annotations
Aspect: molecular function
Evidence codes: IBA biological aspect of ancestor; IEA electronic annotation

Genes annotated directly (4):
- ABHD1 (abhydrolase domain containing 1): enables, IBA; IEA
- ABHD2 (abhydrolase domain containing 2, acylglycerol lipase): enables, IEA; IBA
- AADAC (arylacetamide deacetylase): enables, IEA
- ABHD3 (abhydrolase domain containing 3, phospholipase): enables, IBA; IEA

Further genes annotated to more specific terms (1):
SIAE

GO term: acetylesterase activity
Catalysis of the reaction: an acetic ester + H2O = an alcohol + acetate.
Identifier: GO:0008126
Parent terms: is a short-chain carboxylesterase activity
Child terms with annotated genes: sialate O-acetylesterase activity (1)
